Organism: Candida dubliniensis CD36
Source: Gene Ontology annotations
Aspect: molecular function
Evidence codes: IEA electronic annotation

Genes annotated directly: enables, IEA (9):
CAR2, AAT1, ALT1, BIO32, AAT21, AAT22, UGA11, UGA1, ARG8

Further genes annotated to more specific terms (2):
BAT22, BAT21

GO term: transaminase activity
Catalysis of the transfer of an amino group to an acceptor, usually a 2-oxo acid.
Identifier: GO:0008483
Synonyms: aminotransferase activity
Parent terms: is a transferase activity, transferring nitrogenous groups
Child terms with annotated genes: 4-aminobutyrate:2-oxoglutarate transaminase activity (1); amino acid transaminase activity (2)
